Organism: Caenorhabditis elegans
Source: WormEnrichr library Anatomic Associations WormBase 2018
Set type: genes associated with an anatomical structure

Genes (25):
ace-2, ace-3, ace-4, cho-1, cog-1, dop-2, egl-5, exp-1, flp-12, flp-7, hst-3.1, itr-1, jmjd-3.1, kvs-1, lgc-35, plr-1, riok-1, ser-2, set-2, unc-17, unc-3, unc-8, unc-9, wdr-5.1, wrk-1

Gene set: PDA(WBbt:0004386)
